Gene set: Pericyte:Subcutaneous Adipose Tissue
Species: Homo sapiens
Database: Enrichr library CellMarker Augmented 2021
Set type: marker genes of a cell type
Resource: http://biocc.hrbmu.edu.cn/CellMarker/

Genes (101):
- BCL6B (BCL6B transcription repressor)
- LAMA4 (laminin subunit alpha 4)
- LDB2 (LIM domain binding 2)
- MGP (matrix Gla protein)
- GJA5 (gap junction protein alpha 5)
- C1QB (complement C1q B chain)
- DCN (decorin)
- ZNF366 (zinc finger protein 366)
- IGFBP7 (insulin like growth factor binding protein 7)
- ACKR1 (atypical chemokine receptor 1 (Duffy blood group))
- RAMP2 (receptor activity modifying protein 2)
- COL15A1 (collagen type XV alpha 1 chain)
- CLEC1A (C-type lectin domain family 1 member A)
- PCDH12 (protocadherin 12)
- FAM107A (family with sequence similarity 107 member A)
- NOTCH4 (notch receptor 4)
- ABCA8 (ATP binding cassette subfamily A member 8)
- ANGPT2 (angiopoietin 2)
- ADH1B (alcohol dehydrogenase 1B (class I), beta polypeptide)
- PODN (podocan)
- ABI3BP (ABI family member 3 binding protein)
- GJA4 (gap junction protein alpha 4)
- MRC1 (mannose receptor C-type 1)
- BGN (biglycan)
- REM1 (RRAD and GEM like GTPase 1)
- C1QC (complement C1q C chain)
- TEK (TEK receptor tyrosine kinase)
- CD34 (CD34 molecule)
- CD93 (CD93 molecule)
- ACVRL1 (activin A receptor like type 1)
- CLEC3B (C-type lectin domain family 3 member B)
- CLEC14A (C-type lectin domain containing 14A)
- GPIHBP1 (glycosylphosphatidylinositol anchored high density lipoprotein binding protein 1)
- SELE (selectin E)
- ESAM (endothelial cell adhesion molecule)
- SELP (selectin P)
- CALCRL (calcitonin receptor like receptor)
- GIMAP4 (GTPase, IMAP family member 4)
- RGS5 (regulator of G protein signaling 5)
- CLDN5 (claudin 5)
- ERG (ETS transcription factor ERG)
- STAB1 (stabilin 1)
- SHE (Src homology 2 domain containing E)
- SOX17 (SRY-box transcription factor 17)
- VWF (von Willebrand factor)
- A2M (alpha-2-macroglobulin)
- GIMAP6 (GTPase, IMAP family member 6)
- ADGRF5 (adhesion G protein-coupled receptor F5)
- ADCY4 (adenylate cyclase 4)
- SPARCL1 (SPARC like 1)
- ADGRL4 (adhesion G protein-coupled receptor L4)
- COX7A1 (cytochrome c oxidase subunit 7A1)
- RAMP3 (receptor activity modifying protein 3)
- PRELP (proline and arginine rich end leucine rich repeat protein)
- EMCN (endomucin)
- CYYR1 (cysteine and tyrosine rich 1)
- KDR (kinase insert domain receptor)
- ECSCR (endothelial cell surface expressed chemotaxis and apoptosis regulator)
- SHROOM4 (shroom family member 4)
- MMRN2 (multimerin 2)
- AQP1 (aquaporin 1 (Colton blood group))
- C7 (complement C7)
- RHOJ (ras homolog family member J)
- TIE1 (tyrosine kinase with immunoglobulin like and EGF like domains 1)
- GGT5 (gamma-glutamyltransferase 5)
- CFH (complement factor H)
- MYCT1 (MYC target 1)
- GPR4 (G protein-coupled receptor 4)
- DPT (dermatopontin)
- TNS1 (tensin 1)
- FABP4 (fatty acid binding protein 4)
- FHL5 (four and a half LIM domains 5)
- MYH11 (myosin heavy chain 11)
- PTPRB (protein tyrosine phosphatase receptor type B)
- GIMAP8 (GTPase, IMAP family member 8)
- APLNR (apelin receptor)
- ENG (endoglin)
- IL33 (interleukin 33)
- CCL14 (C-C motif chemokine ligand 14)
- C1QA (complement C1q A chain)
- PREX2 (phosphatidylinositol-3,4,5-trisphosphate dependent Rac exchange factor 2)
- FLT1 (fms related receptor tyrosine kinase 1)
- LYVE1 (lymphatic vessel endothelial hyaluronan receptor 1)
- ITIH5 (inter-alpha-trypsin inhibitor heavy chain 5)
- ROBO4 (roundabout guidance receptor 4)
- LRRC32 (leucine rich repeat containing 32)
- PECAM1 (platelet and endothelial cell adhesion molecule 1)
- CDH5 (cadherin 5)
- MMRN1 (multimerin 1)
- PLVAP (plasmalemma vesicle associated protein)
- VSIG4 (V-set and immunoglobulin domain containing 4)
- MCAM (melanoma cell adhesion molecule)
- MEOX2 (mesenchyme homeobox 2)
- C1QTNF5 (C1q and TNF related 5)
- TDRD10 (tudor domain containing 10)
- ARHGEF15 (Rho guanine nucleotide exchange factor 15)
- FGD5 (FYVE, RhoGEF and PH domain containing 5)
- RNASE1 (ribonuclease A family member 1, pancreatic)
- CCL21 (C-C motif chemokine ligand 21)
- GALNT15 (polypeptide N-acetylgalactosaminyltransferase 15)
- COX4I2 (cytochrome c oxidase subunit 4I2)
